Organism: Candida parapsilosis CDC317
Source: Gene Ontology annotations
Aspect: molecular function
Evidence codes: IEA electronic annotation

Genes annotated directly (2):
- GLR1 (glutathione-disulfide reductase): enables, IEA
- LPD1 (dihydrolipoyl dehydrogenase): enables, IEA

GO term: oxidoreductase activity, acting on a sulfur group of donors, NAD(P) as acceptor
Catalysis of an oxidation-reduction (redox) reaction in which a sulfur-containing group acts as a hydrogen or electron donor and reduces NAD or NADP.
Identifier: GO:0016668
Synonyms: oxidoreductase activity, acting on NADH or NADPH, disulfide as acceptor; oxidoreductase activity, acting on NADH or NADPH, disulphide as acceptor; oxidoreductase activity, acting on sulphur group of donors, NAD or NADP as acceptor
Parent terms: is a oxidoreductase activity, acting on a sulfur group of donors
